# uterine seam cell

Organism: Caenorhabditis elegans
Source: Alliance of Genome Resources curated wild-type expression

membranous cell attaches the uterus to the lateral epidermis (seam) and forms a thin laminar process dorsal to the vulva. formed by fusion of eight pi cell progeny and AC.

Genes expressed here (44):
- pes-8 (Patterned Expression Site): (Nematoda Life Stage, in situ reporter) PMID:8364222
- kcc-2 (K+/Cl-Cotransporter): (Nematoda Life Stage, in situ reporter) PMID:19675228
- csb-1 (DNA repair and recombination protein RAD54-like): (Nematoda Life Stage, RNA in situ) PMID:12095617
- ifc-2 (IF rod domain-containing protein;Intermediate Filament, C;Intermediate filament protein ifc-2): (Nematoda Life Stage, expression assay) PMID:29945901
- ptc-3 (Protein patched homolog 3): (Nematoda Life Stage, in situ reporter) PMID:21215260
- dhs-21 (L-xylulose reductase): (Nematoda Life Stage, in situ reporter) PMID:21477590
- ocr-2 (Ion transport domain-containing protein): (Nematoda Life Stage, in situ reporter) PMID:17057248
- rbm-26 (C3H1-type domain-containing protein;RRM domain-containing protein): (Nematoda Life Stage, in situ reporter) PMID:15338614
- mua-6 (Intermediate filament protein ifa-2): (adult Ce, in situ reporter) PMID:25742641; (L4-adult molt Ce, in situ reporter) PMID:25742641; 1 more
- rege-1 (Endoribonuclease rege-1): (Nematoda Life Stage, in situ reporter) PMID:15338614
- uig-1 (PH domain-containing protein;Protein vav): (Nematoda Life Stage, in situ reporter) PMID:15338614
- pdi-6 (Protein disulfide-isomerase A6 homolog): (Nematoda Life Stage, in situ reporter) PMID:15338614
- gsp-1 (Serine/threonine-protein phosphatase PP1-alpha): (Nematoda Life Stage, in situ reporter) PMID:15338614
- nas-22 (Zinc metalloproteinase nas-22): (Nematoda Life Stage, in situ reporter) PMID:15338614; (Nematoda Life Stage, in situ reporter) PMID:20109220
- exc-9 (Cysteine-rich protein 1): (Nematoda Life Stage, expression assay) PMID:32860501; (Nematoda Life Stage, in situ reporter) PMID:18384766
- him-4 (EGF-like domain-containing protein;Ig-like domain-containing protein): (Nematoda Life Stage, in situ reporter) PMID:11222143
- Y41D4A.4 (Transmembrane 9 superfamily member): (Nematoda Life Stage, in situ reporter) PMID:15338614
- bro-1 (Core-binding factor subunit beta homolog bro-1): (Nematoda Life Stage, in situ reporter) PMID:17933794
- rrc-1 (GTPase-activating protein rrc-1): (Nematoda Life Stage, in situ reporter) PMID:17434147
- rund-1 (RUN domain-containing protein): (Nematoda Life Stage, in situ reporter) PMID:15338614
- nhr-67 (Nuclear hormone receptor family member nhr-67): (Nematoda Life Stage, in situ reporter) PMID:21718694
- nck-1 (NCK (Non-Catalytic region of tyrosine Kinase) adaptor protein family): (Nematoda Life Stage, in situ reporter) PMID:21443870
- ckb-2 (Choline kinase B2): (Nematoda Life Stage, in situ reporter) PMID:15338614
- eps-8 (SAM domain-containing protein;SH3 domain-containing protein): (Nematoda Life Stage, in situ reporter) PMID:18833327
- inx-11 (Innexin;Innexin-11): (Nematoda Life Stage, in situ reporter) PMID:19621339
- lin-11 (Protein lin-11): (Nematoda Life Stage, in situ reporter) PMID:15466489; (Nematoda Life Stage, in situ reporter) PMID:10556057
- nas-21 (Zinc metalloproteinase-like protein nas-21): (Nematoda Life Stage, in situ reporter) PMID:20109220
- ctsa-1.1 (Serine carboxypeptidase ctsa-1.1): (Nematoda Life Stage, in situ reporter) PMID:15338614
- apl-1 (Amyloid-beta-like protein): (Nematoda Life Stage, in situ reporter) PMID:20862215
- ags-3 (Activator of G protein signaling;TPR_REGION domain-containing protein;Tetratricopeptide repeat protein 28): (Nematoda Life Stage, in situ reporter) PMID:21832186
- ten-1 (EGF-like domain-containing protein;Teneurin-1;Tox-GHH domain-containing protein): (Nematoda Life Stage, in situ reporter) PMID:15936327
- egl-26 (Egg-laying defective protein 26): (Nematoda Life Stage, in situ reporter) PMID:11784109
- frm-2 (Moesin/ezrin/radixin homolog 1): (Nematoda Life Stage, in situ reporter) PMID:15338614
- let-805 (Fibronectin type-III domain-containing protein;SHOCT domain-containing protein): (Nematoda Life Stage, expression assay) PMID:29440357
- nas-5 (Zinc metalloproteinase nas-5): (Nematoda Life Stage, in situ reporter) PMID:20109220
- smf-1 (NRAMP-like transporter smf-1): (Nematoda Life Stage, in situ reporter) PMID:19924247
- pqbp-1.1 (WW domain-containing protein): (Nematoda Life Stage, in situ reporter) PMID:15338614
- ifb-1 (Intermediate filament protein ifb-1): (Nematoda Life Stage, in situ reporter) PMID:25742641
- dog-1 (Helicase ATP-binding domain-containing protein): (Nematoda Life Stage, in situ reporter) PMID:15338614
- hsp-43 (SHSP domain-containing protein): (Nematoda Life Stage, immunohistochemistry) PMID:10880338
- aff-1 (Cell fusion protein aff-1): (Nematoda Life Stage, in situ reporter) PMID:17488621
- cls-1 (Protein CLASP-1): (Nematoda Life Stage, in situ reporter) PMID:15338614
- F33H2.3 (Acidic leucine-rich nuclear phosphoprotein 32-related protein 1): (Nematoda Life Stage, in situ reporter) PMID:15338614
- egl-13 (HMG box domain-containing protein;Transcription factor egl-13): (Nematoda Life Stage, in situ reporter) PMID:17942488; (Nematoda Life Stage, in situ reporter) PMID:9834196

Identifier: WBbt:0006789
Parent terms: is a hermaphrodite somatic gonadal cell; is a syncytium; is a uterine epithelial cell; part of uterus
